# Usher Syndrome Type 1M

Organism: Homo sapiens
Source: Rat Genome Database disease ontology annotations
Evidence codes: IAGP association of genotype and phenotype

Genes annotated directly (1):
- ESPN (espin): IAGP from OMIM; IAGP from ClinVar PMID:15930085; IAGP from ClinVar PMID:24033266; 2 more

Identifier: DOID:9008222
Synonyms: USH1M
Parent terms: is a Usher syndrome type 1
